mannokinase activity
Mus musculus, Gene Ontology annotations

Catalysis of the reaction: ATP + D-mannose = ADP + D-mannose 6-phosphate.

Identifier: GO:0019158
Parent terms: is a hexokinase activity
Aspect: molecular function
Evidence codes: IBA biological aspect of ancestor; IEA electronic annotation; ISO sequence orthology; ISS sequence or structural similarity

Genes annotated directly (3):
- Gck (glucokinase): enables, ISS; IBA; ISO; IEA
- Hk1 (hexokinase 1): enables, ISS; IBA; ISO; IEA; 1 more
- Hk3 (hexokinase 3): enables, IBA
